Cytomegalovirus Protease (CMV UL80)
Therapeutic Target Database, patented-recorded target

Gene: CMV UL80
Synonyms: UL80; Capsid protein P40; Assemblin
Class: Peptidase
Function: Assembly protein plays a major role in capsid assembly. Acts as a scaffold protein by binding major capsid protein UL86. Multimerizes in the nucleus such as protein UL86 forms the icosahedral T=16 capsid. Cleaved by assemblin after capsid completion. The cleavages products are evicted from the capsid before or during DNA packaging.

Drugs by highest clinical status
Patented: US10071110, Compound cCDV (inhibitor); C06909 (inhibitor)
Investigative: N-(1-PHENYL-PROPYL)-FORMAMIDE (inhibitor); O-Benzylsulfonyl-Serine (inhibitor); Monoisopropyl Ester Phosphonic Acid Group (inhibitor); S-(Dimethylarsenic)Cysteine (inhibitor)
